Organism: Mus musculus
Source: Gene Ontology annotations
Aspect: biological process
Evidence codes: IEA electronic annotation; IMP mutant phenotype; ISO sequence orthology

Genes annotated directly (4):
- Cpt1a (carnitine palmitoyltransferase 1a, liver): involved in, ISO; IEA
- Fabp3: involved in, IMP (occurs in cardiac muscle cell) PMID:10224224
- Mlycd (malonyl-CoA decarboxylase): involved in, ISO; IEA
- Pdk4 (pyruvate dehydrogenase kinase, isoenzyme 4): involved in, IMP PMID:16606348

Further genes annotated to more specific terms (41):
- Abcd2 (ATP-binding cassette, sub-family D member 2)
- Acacb (acetyl-Coenzyme A carboxylase beta)
- Nucb2 (nucleobindin 2)
- C1qtnf2 (C1q and tumor necrosis factor related protein 2)
- Sirt4 (sirtuin 4)
- Cnr1 (cannabinoid receptor 1)
- Lonp2 (lon peptidase 2, peroxisomal)
- Ppard (peroxisome proliferator activator receptor delta)
- Sox9 (SRY (sex determining region Y)-box 9)
- Abcd1 (ATP-binding cassette, sub-family D member 1)
- Plin3 (perilipin 3)
- Etfbkmt (electron transfer flavoprotein beta subunit lysine methyltransferase)
- Plin5 (perilipin 5)
- Dgat2 (diacylglycerol O-acyltransferase 2)
- Abcb11 (ATP-binding cassette, sub-family B member 11)
- Irs2 (insulin receptor substrate 2)
- Gdf15 (growth differentiation factor 15)
- Ppara (peroxisome proliferator activated receptor alpha)
- Appl2 (adaptor protein, phosphotyrosine interaction, PH domain and leucine zipper containing 2)
- Ppargc1a (peroxisome proliferative activated receptor, gamma, coactivator 1 alpha)
- Twist1 (twist basic helix-loop-helix transcription factor 1)
- Acadvl (acyl-Coenzyme A dehydrogenase, very long chain)
- Fmo1 (flavin containing monooxygenase 1)
- Mtor (mechanistic target of rapamycin kinase)
- Akt2 (Akt serine/threonine kinase 2)
- Mir199a-2 (microRNA 199a-2)
- Fmo2 (flavin containing monooxygenase 2)
- Mtln (mitoregulin)
- Acadl (acyl-Coenzyme A dehydrogenase, long-chain)
- Akt1 (Akt serine/threonine kinase 1)
- Obp2a (odorant binding protein 2A)
- Dgat1 (diacylglycerol O-acyltransferase 1)
- Mir214 (microRNA 214)
- Mfsd2a (MFSD2 lysolipid transporter A, lysophospholipid)
- Fabp1
- Acsl5 (acyl-CoA synthetase long-chain family member 5)
- Fmo4 (flavin containing monooxygenase 4)
- Tysnd1 (trypsin domain containing 1)
- Pparg (peroxisome proliferator activated receptor gamma)
- Irs1 (insulin receptor substrate 1)
- Klhl25 (kelch-like 25)

GO term: regulation of fatty acid oxidation
Any process that modulates the frequency, rate or extent of fatty acid oxidation.
Identifier: GO:0046320
Parent terms: is a regulation of fatty acid metabolic process
Regulates: regulates fatty acid oxidation
Child terms with annotated genes: regulation of fatty acid beta-oxidation (23); positive regulation of fatty acid oxidation (23); negative regulation of fatty acid oxidation (17)
